# dna-directed rna polymerase activity

Organism: Homo sapiens
Source: Harmonizome dataset GO Molecular Function Annotations 2015
Set type: molecular function

Catalysis of the reaction: nucleoside triphosphate + RNA(n) = diphosphate + RNA(n+1). Utilizes a DNA template, i.e. the catalysis of DNA-template-directed extension of the 3'-end of an RNA strand by one nucleotide at a time. Can initiate a chain 'de novo'. (Gene Ontology, GO_0003899)

Genes (40):
CRCP, CTDP1, MED20, MED21, POLA1, POLR1A, POLR1B, POLR1C, POLR1D, POLR1E, POLR1F, POLR1G, POLR1H, POLR2A, POLR2B, POLR2C, POLR2D, POLR2E, POLR2F, POLR2G, POLR2H, POLR2I, POLR2J, POLR2K, POLR2L,
POLR2M, POLR3A, POLR3B, POLR3C, POLR3D, POLR3F, POLR3G, POLR3GL, POLR3H, POLR3K, POLRMT, PRIM1, PRIM2, PRIMPOL, RPAP1

Link: http://amigo.geneontology.org/amigo/term/GO:0003899
